paclitaxel
Homo sapiens, DSigDB

Evidence: PubChem bioassay activity

Targets (8):
- TDP1 (tyrosyl-DNA phosphodiesterase 1): Potency 0.0075 uM; Potency 0.0084 uM; Potency 0.0184 uM; Potency 0.0517 uM
- NR1I2 (nuclear receptor subfamily 1 group I member 2): Potency 1.5849 uM
- MDM2 (MDM2 proto-oncogene)
- STK33 (serine/threonine kinase 33)
- AR (androgen receptor): Potency 0.0169 uM; Ratio Potency (uM) 0.02485 uM; Potency 0.0501 uM
- GMNN (geminin DNA replication inhibitor): Potency 2.5929 uM
- PRNP (prion protein (Kanno blood group))
- MDM4 (MDM4 regulator of p53)
